Organism: Homo sapiens
Source: Harmonizome
Statements describing functions of genes distilled from biomedical publications

## antigenpulsed
Genes: IFNG, IL5

## stromaldependent
Genes: MAPK14, PALLD

## cgmppkg
Genes: NOS2, PRKG1, TTN, VASP

## nonamplified
Genes: CDKN1B, EGFR, ERBB2, ERBB3, MYC, MYCN

## c1galt
Genes: C1GALT1, C1GALT1C1, GALNT1

## whirlin
Genes: CIB2, WHRN, MYO7A

## tttc
Genes: BRCA2, FANCA, LEP, NPPB

## six1alpha5beta1
Genes: SIX1, TNF

## nucleasedefective
Genes: BRCA1, RAD51

## anticoagulationrelated
Genes: CYP2C9, VKORC1

## rs1801516
Genes: ATM, FOXE1

## ccr5mediated
Genes: CCL14, CCL5, CCR5

## transitionrelated
Genes: ILK, MIR200C

## proatherogenetic
Genes: NR1H4, PPARG

## cotransport1
Genes: IGF2, SLC12A4

## a020101
Genes: HLA-A, HLA-B, HLA-C, HLA-DRB1

## tyr54
Genes: ABL1, RAD51

## nydsp8
Genes: PLAUR, TEX101

## rs511895
Genes: CAT, NQO1

## epsilon43
Genes: APOE, LIPC

## nrg
Genes: ERBB3, NRG1

## decatenase
Genes: BLM, RMI1, TOP3A

## cellindependent
Genes: CD83, MS4A1, TNFSF13B

## prl3induced
Genes: EGFR, PTP4A3

## ccchemokines
Genes: CCL3, CCL4, CCL5

## ndpka
Genes: CFTR, NME1, PRKAA1

## ltbetarcontrolled
Genes: LTBR, TNFSF14

## adnp2
ADNP homeobox 2.  (NCBI Entrez Gene Database, 22850)
Genes: ADNP, ADNP2

## stufy
Genes: SSTR1, SSTR2, SSTR3, SSTR4, SSTR5

## sp1like
Genes: ABO, CASP3, CDKN2A, PMAIP1, SP1, TP73


Collection: GeneRIF Biological Term Annotations
